Organism: Homo sapiens
Source: DisGeNET, all sources
Class: Disease or Syndrome

Score 0.3 or more (123):
APP, ACE, ADAM10, APOE, GSK3B, HFE, MAPT, PSEN1, TREM2, PLAU, BCL2, BDNF, CASP3, IDE, IL1B, INSR, LEP, NPY, BACE1, IGF2, IGF1R, ATP5F1A, INS, BAX, A2M,
BIN1, APOC1, CLU, CR1, EPHA1, MPO, NOS3, PSEN2, SORL1, PICALM, ABCA7, TOMM40, CD2AP, VSNL1, INPP5D, NECTIN2, MS4A4A, PCDH11X, CASS4, ACHE, BCHE, CD33, CHRNA7, CST3, CYP2D6,
DHCR24, DPYSL2, ESR1, HMOX1, IGF1, IL6, MAOB, MTHFR, PPARG, PRNP, RELN, TFAM, TNF, VEGFA, CYP46A1, NCSTN, MIR146A, CRH, SOD2, PLCG2, UNC5C, TF, ABI3, WWOX, CHRNB2,
SLC30A6, CALM1, EIF2S1, F2, PGRMC1, ARC, ENO1, HLA-DRB5, IGF2R, TPI1, AMFR, SLC2A4, SLC30A4, IQCK, MIR100, MIR296, MIR375, SNAR-I, AGER, CDK5, CHAT, TPP1, MAPK14, CTNNB1, GAPDH,
IRS1, LRP1, MAP2, MME, NFE2L2, NGF, NGFR, NOS2, PIN1, PYY, PTGS2, S100B, SOD1, SYP, ADAMTS1, PPARGC1A, GAPDHS, NGB, MIR505, MIR766, MIR708, MIR3622B, MIR4467

Score 0.1 to 0.3 (550):
CAV1, NTRK2, PTGS1, APLP2, DNM1, ADAM17, MFN2, HSF1, CCR5, GSR, HSPD1, IL33, CASP8, HSPB1, CIB1, IKBKB, SERPINF1, ATP7A, BCL2L2, CASP9, MT2A, ADAM9, INS-IGF2, ABCA1, PTK2B,
GRN, SQSTM1, GAB2, FERMT2, PLCB1, CASP12, HLA-DRB1, NFIC, APOB, CSF1R, HSPG2, MARK4, MS4A6A, VCP, SYNJ1, CELF1, ZCWPW1, APOC2, F13A1, APH1B, EXOC3L2, MS4A4E, DST, LAMP1, MADD,
ADAMTS4, AKAP9, PILRA, FRMD4A, PLXNA4, BCL3, IL6R, SPI1, TGFB2, TRIP4, SPON1, MTHFD1L, DCHS2, AICDA, COL18A1, MEGF10, CADPS2, SLC24A4, IL34, GLIS3, AP2A2, CDH13, DSG2, EPHX2, MAPK7,
PTPRG, SGK1, ST6GAL1, TCF7L2, UBE2L3, ZAP70, SUCLG2, ALDH1A2, SLC16A7, OTOF, CELF2, SORCS3, RBFOX1, FMN2, EXOC4, TLN2, SPPL2A, OSBPL6, NDUFAF6, LAMA1, LUZP2, TSPOAP1-AS1, SERPINA3, ABCA2, ACTB,
ACTG1, ACTG2, PARP1, AGT, AIF1, AKT1, ALB, ALDH2, ALOX5, ANXA1, APBB1, APOA1, APOC1P1, APOC4, APOD, FAS, AQP4, ARVCF, BRCA2, TSPO, C3, CALB1, CAPN1, CASP1, CASP6,
CAT, RUNX1T1, CD14, CD36, SCARB1, CD40, CD68, CDK1, CDR1, CETP, AKR1C4, CHI3L1, CHN2, CHRNA2, CHRNA4, CLPTM1, ACKR2, CNR2, COL4A4, COL12A1, COMT, CP, CR1L, CREB1, CRK,
CRMP1, CRP, CSF2, CTNNA2, CTSB, CTSD, CUX1, CYP8B1, CYP19A1, DAPK1, DBN1, DMXL1, DLG4, DLX5, DPP4, RCAN1, DYRK1A, ENO2, EPHB2, EPO, EYA4, ESR2, FANCD2, FCN2, FGF10,
MTOR, FYN, GABPA, GABRA2, GABRG3, GAP43, GATA1, GCG, GCHFR, GDNF, GFAP, GIP, GLP1R, GRIN2B, NR3C1, GRM5, GTF2H1, GULOP, HSD17B10, HCLS1, HCRT, CFH, AGFG2, HRES1, HSPA4,
HSP90AA1, HTR2A, HTR6, IAPP, IFNG, IGFALS, IL1A, IL2RB, IL4, CXCL8, IL10, IL12A, IL17A, IL18, INSIG1, EIF3E, IRF2, KCNN2, KNG1, LAMC2, RPSA, LCN2, LDLR, LPA, LPL,
LTBP2, BCAM, MAOA, AFF1, TRPM1, MMP9, MNAT1, MOBP, MSH2, MT3, MT-CO2, RNR2, NEFL, NOS1, NPC1, NRGN, OGG1, SERPINE1, ABCB1, PIK3CA, PIK3CB, PIK3CD, PIK3CG, PLA2G1B, PLG,
PMS2P1, POLD1, PON1, PPARA, PTPA, PRKAA1, PRKAA2, PRKAB1, PRKCA, PRKCB, MAPK1, MAPK8, EIF2AK2, PTPRA, PVALB, PVR, RAC1, MOK, RELB, REN, REST, ROS1, SORT1, CCL2, CX3CL1,
SLC1A2, SLC6A3, SLC6A4, SNAP25, SNCB, SNCA, SNCG, SOAT1, SST, TCF3, TFF1, TGFB1, TH, THY1, TLR2, TLR4, TNFRSF1B, TP53, TTR, TYROBP, UBB, UCHL1, UTRN, VDR, VLDLR,
YWHAZ, ZNF232, TFEB, AIMP2, AGPS, DENR, KHSRP, ABCB11, PDE5A, BECN1, CRADD, SUCLA2, CDK5R1, CACNA1G, HERC2, MPZL1, CCRL2, AP4M1, LRAT, MSC, KL, ADIPOQ, LIPG, GRAP2, ITM2B,
GSTO1, FHL5, SLC4A8, RAB3D, CLOCK, MICAL2, PHF14, ST18, HDAC9, ELMO1, MVP, HDAC6, DNM1L, GPC6, G3BP1, FARP1, TSHZ1, DCAF7, SIGMAR1, BCKDK, RTN3, ABCA8, AHSA1, KHDRBS1, STAG3,
AHCYL1, TPPP, CLASRP, PSIP1, ACOT7, SIRT2, DKK1, MYO16, ZNF292, HECW1, COLGALT2, FBXL7, PRRC2C, KAZN, CLEC16A, WWC1, ACSL6, SZT2, SIRT3, SIRT1, NCS1, TARDBP, SMUG1, DAPK2, CBLC,
NUP62, PLD3, SGK3, QPCT, BACE2, RNF19A, CNTNAP2, POLDIP2, TRPC4AP, TSPAN16, SIGLEC7, PDE7B, HPGDS, TNRC6A, GOLIM4, BZW2, DDX25, PARVB, IL19, UBQLN1, ITSN2, APH1A, RMDN1, DCTN4, WAC,
SNX9, LARS1, RAPGEF6, CYCS, TMED9, EPDR1, BCAS3, CDKAL1, RMDN3, WDR41, STK32B, SYBU, EDEM2, NDUFA12, NIT2, CEACAM19, CDC42SE2, TULP4, DSCAML1, ARHGAP20, SH3RF1, VAT1L, ANO3, CSMD1, PINK1,
AHNAK, PPP1R3B, SAP30L, ANKRD55, GEMIN7, CLMN, EHMT1, TMC5, THSD4, CCDC134, SP6, PDCD1LG2, SETD7, HYI, KAT8, GGACT, FAM181A, TENM3-AS1, L3MBTL4, UBXN11, TMEM132C, STRADA, FNIP1, CDCA5, NLRP3,
ALPK2, MED12L, ARAP2, C10orf71, LRRK2, ANO4, AGBL1, CEACAM20, ZNF813, LINC00343, TCAM1P, IGSF23, RMDN2, SLC25A48, NKAIN2, FSIP1, BMPER, PLPP4, SPRED2, CFAP20DC, C9orf72, CCDC83, CCDC89, KDM1B, ATXN7L1,
ADGRF2P, STH, CALHM1, PCSK9, ANKRD31, STEAP1B, FAM181A-AS1, PPP1R37, NKPD1, EPHA1-AS1, TRIQK, NKAIN3, PPP1R42, TAS2R62P, TAS2R64P, RSPO4, TGM6, MCIDAS, ACTBL2, CASTOR3P, GPR141, SIMC1, PNPLA7, SH2D4B, SCIMP,
CEACAM22P, BLOC1S3, MEIOSIN, LINC01567, REL-DT, MIR107, MIR132, MIR29A, MIR34A, POTEKP, PMS2CL, PALM2AKAP2, ARK2C, IL6-AS1, POTEM, ZNF862, SLC12A2-DT, MEIKIN, ZGLP1, SLC8A1-AS1, ERCC6L2-AS1, INHCAP, TRIM51CP, AHI1-DT, SDR42E2,
BACE1-AS, PGAM5P1, LINC01672, ARL17B, KRABD1, ALOX12-AS1, MAILR, APOC4-APOC2, COX10-DT, OVCH1-AS1, STAG3L5P, STAG3L5P-PVRIG2P-PILRB, LINC02653, LINC01712, LINC01725, LINC01508, LINC02268, LINC02325, MEF2C-AS1, GEMIN7-AS1, UPK3B, LINC00972, LINC02008, MTCO2P12, LINC01965

Score below 0.1, mostly text-mined (2722):
ATP7B, BLMH, CASR, COX8A, EGR1, GSN, HDAC2, IL2, ITGAM, OLR1, P2RX7, PDE4A, MAPK3, KLK6, RAB5A, S100A9, CCL11, SUMO1, VDAC1, LRP8, NR1I2, ABCB6, HSD17B7, COL25A1, PRRT2,
SORCS1, POTEF, ACAT1, AGTR1, ANK1, APLP1, AR, BLVRA, CSNK1D, DBH, DLST, HTT, NRG1, HMGCR, HSD11B1, IL1RN, IL13, LRP2, NFIA, NFIB, NFIX, NTRK1, OGDH, PAEP, PLA2G4A,
PPID, REG1A, SET, SOX2, STAT3, TFCP2, XBP1, FZD4, NLRP1, LPAR3, GAL, VPS35, PSENEN, LGR6, ESCO1, MRGPRX3, MRGPRX4, GPR151, PLB1, OXER1, GPRC6A, MRGPRX1, MIR155, VN1R17P, GPR166P,
APBA1, APCS, APRT, BRCA1, C4A, C4B, CD44, CNTF, CREBBP, ECE1, FGF2, FPR2, GRIA1, GRIA2, GSTM1, HIF1A, HP, ICAM1, KLC1, LBP, MFAP1, MMP3, MT-CO1, NFKB1, NOTCH1,
NTF3, PAWR, SERPINA1, ST3GAL4, TFRC, TNFRSF1A, PLA2G6, RIPK1, ABCG2, EIF2AK3, ABCG1, KAT5, OGA, ADNP, CHMP2B, SGSM3, CTNNA3, KCNIP3, GSAP, TMEM106B, DHRS11, TTBK1, RBM45, SLCO6A1, HSD17B13,
GSTK1, MIR206, C4B_2, ANPEP, C5AR1, CALB2, CAST, CD40LG, CDC42, CPOX, CRHR1, CSF3, CX3CR1, CYP3A4, MARK2, FGF1, FKBP4, FKBP5, FOXO3, FLT1, FUS, GJA1, GRIN2A, GSTP1, HMGA1,
HSPA1A, IFNB1, IGFBP3, CXCL10, MARK1, MEFV, MIF, MYC, SLC11A2, PHF1, PLA2G2A, PON2, PREP, S100A1, SP1, SREBF2, SYK, VCAM1, CH25H, XPR1, COX5A, PPIF, C1D, TMED10, KLK8,
SLC17A7, SHANK3, PDIK1L, MIR29C, NAT2, ABCA4, ADRB2, ATM, BCYRN1, SERPING1, DDR1, CBS, CD59, CEBPB, CEBPD, CNR1, CRYAB, CCN2, DAB1, DECR1, NQO1, DLD, DNAH8, EDN1, EEF2,
EGFR, ELANE, ELAVL2, EPHA4, ETS2, F2R, FN1, FOS, GDF2, GH1, GLUL, GPR3, GRK5, GRM2, GSTT1, HLA-A, HMGB1, HSPA1B, HSPA5, HSPA8, IGFBP2, MEF2C, MMP2, MMP14, MSMB,
MYCL, NEDD9, NTSR1, P4HB, PRKN, PECAM1, PLTP, POU5F1, MAPK10, PSPN, LGMN, HTRA1, PSPH, PTBP1, PTEN, PTPN1, PTPRC, SLC2A1, SLC2A3, SPTBN1, STXBP3, SYN1, SYT1, PRDX2, TGM2,
TIMP1, CLDN5, TRPM2, VIM, XRCC1, RAB7A, PLA2G7, TP63, APLN, KALRN, F2RL3, NTN1, ROCK2, ADAMTS2, RANBP9, ABCC9, RIDA, TUBA1B, TXNIP, NES, CPLX1, SYNM, TMEM97, HTRA2, EEF2K,
NME8, IL23A, CALML5, TREM1, SAMD9, NDRG2, HAMP, RTN4R, SLC52A2, LIN28A, GSTO2, BPIFA2, PWAR1, TMED10P1, PWAR4, MIR137, MIR21, MIR212, MIR29B1, MIR342, MIR455, POU5F1P3, POU5F1P4, PGR-AS1, LINC02210-CRHR1,
ADCYAP1, ADM, ADORA2A, ADRA2B, GRK2, AGTR2, ALOX15, APBB2, APOA4, APOC3, KLK3, AQP1, BMAL1, ATF4, BCL2A1, BMP4, BSG, C2, CALM3, CAMK2A, CDKN2A, CDR2, COL11A2, CYP2B6, CYP2C9,
CD55, DAO, DCX, DDIT3, DIO2, DRD1, DRD4, EIF4E, ELK3, FOLH1, FXN, GAD1, GBA1, GPT, GZMB, UBE2K, HNRNPA1, HSPA9, HSPB2, HTR1F, HTR4, IFNA1, IFNA13, IL9, IDO1,
ITGAX, ITPR3, LGALS3, LIPA, LRP6, MFGE8, MELTF, MGAT3, MTR, MT-ND2, NUBP1, NFATC2, NOTCH3, NPTX2, NR4A2, P2RY2, PRDX1, PDE4D, PDE9A, PDGFRB, PDK1, PLD1, POLB, POMC, PPY,
PTPN4, RENBP, ATXN1, CCL5, CXCL12, SELENOP, SH3GL2, SI, SLC18A2, SLC18A3, SRPK2, SSTR4, TBP, TRPC6, UGCG, NR1H2, VGF, XPNPEP1, SLC30A3, CXCR4, OGT, IRS2, MBTPS1, PABPC4, HDAC3,
MGAM, SLC25A27, KLK4, HDAC4, KEAP1, OPTN, CEBPZ, PLK2, HPSE, RAB10, MMP24, GGA3, CRTC1, SRRM2, DISC1, REM1, HSPA14, TLR9, FAM20C, ACKR3, MCOLN1, SEMA6A, STIM2, CIP2A, SRR,
LRRC4, ABCG4, WNK1, FTO, MMEL1, TREML2, NANOG, COASY, MAP1LC3B, EBPL, ATCAY, WNT3A, C1orf52, MS4A6E, FNDC5, NEAT1, LRRTM3, MIR106B, MIR142, MIR222, MIR29B2, MIR424, C20orf181, ACO1, ADRA1A,
ADRB1, AKT2, ANGPT1, ANGPT2, ANXA5, APBA2, APEX1, ARRB2, STS, AVP, BACH1, BAG1, BRS3, CAD, CALCA, CALM2, CAPN2, CASP2, CASP4, CD38, CD69, CD74, CDH1, CDK4, CETN1,
CHGA, CHRM1, CHRM2, CKB, CLK1, ATF2, CS, CSF1, CTRL, CTSS, CYBB, CYP17A1, SARDH, DMRT1, DNM2, DNMT3B, DRD3, TSC22D3, EDNRA, EGF, ENPEP, ERBB4, F2RL1, F12, FAAH,
FABP3, FAT1, FCGR3A, FCGR3B, FDPS, FGFR3, FLNA, GAS6, GC, GLB1, GLO1, GPR42, GPX1, GRB2, GRIN1, CXCL1, GSTM3, HK1, HMGCS2, HPS1, HTC2, HTR2C, IGFBP7, INPPL1, ITPR1,
JUN, L1CAM, LAMP2, LHCGR, LIF, LMNA, LMNB1, LOX, LYZ, MBP, MECP2, MEOX2, MYD88, NEFM, NEUROD1, NPPA, NPTX1, NTS, OPRD1, OPRK1, ORM1, P2RY1, PCK1, PCNA, PER1,
PLD2, PLXNA2, PPARD, PPP3R1, MAP2K1, MAP2K2, PRL, PROS1, PTGDS, RBP4, OPN1LW, RELA, RGS2, RGS4, ROCK1, RPS6, RPS6KB1, RXRA, RYR2, RYR3, SAA1, ATXN2, SCD, SRL, CCL3,
SFPQ, SGCA, SHBG, SKIL, SLC6A2, SPP1, TAC1, TAP2, TAT, CNTN2, TERT, TGFBR2, TIMP2, TLE1, TM7SF2, TP73, TPH1, TPT1, TSC2, TXN, UBE2I, BEST1, TRPV1, XK, YY1,
ANP32A, TAM, TNFSF10, SPHK1, LPAR2, PPIG, NRXN3, MED23, MAPK8IP1, BAG3, PTGES, APBA3, PRDX6, CARTPT, SNAP91, SV2A, GDF11, GPHN, STUB1, LILRB2, AKR1A1, OLFM1, SLC9A6, CREB3, PITRM1,
SCGN, CXCR6, NCKAP1, CPLX2, EDAR, METAP2, IMMT, SDS, ADAP1, ADAM30, CIT, LMTK2, NLGN1, SBNO2, SHANK2, PAXIP1, SPEN, NCOA6, DNMBP, NPTXR, PRND, PPP1R15A, CIZ1, TPSG1, GGA1,
AATF, RBMS3, PYCARD, CD274, SLC40A1, CHCHD2, SDF4, GOLM1, DDIT4, SBNO1, RCBTB1, PAG1, CTNNBL1, RETN, PNO1, PCBP4, CFAP97, ACE2, GORASP1, EFHD2, ECHDC3, RIN3, PPP1R1B, SYVN1, MAK16,
DCP1B, CISD3, GOLGA6A, MALAT1, CHCHD10, MIR181C, MIR188, MIR200A, MIR200B, MIR26B, NPS, CTXN3, OCM, HNRNPA1P10, CCR2, AD11, LOC107987479, ABO, ACP3, ADD3, ADH1B, AEBP1, AHSG, ALAS1, ALPP,
AMD1, AMD1P2, AMPH, ANXA6, APC, APEH, APOA2, ARG1, RHOA, ARR3, ARSA, ASL, ZFHX3, ATD, ATP12A, ATP4A, AZU1, CCND1, CFB, BMI1, BMP6, BNIP3, BST1, C1QA, C1R,
C3AR1, CA2, CALCR, CALR, CAMK4, CAMP, CASP7, CCK, FLVCR2, CD8A, CD80, CD47, CDKN1A, CDKN1B, CES1, CFL2, CGA, CGB3, CHEK1, CHIT1, CHM, CHRNA3, CCR3, COL3A1, COL17A1,
COX10, CPE, CRYZ, CSNK1E, CTBP1, CTF1, CTNND2, CTSG, CTSZ, CXADR, CYP1A2, GADD45A, DEFA1, DLG2, DLG3, DMD, DNMT1, DOCK2, ATN1, DUSP1, DUSP6, E2F1, ELK1, ELN, EP300,
ERN1, F11, FABP5, BPTF, FGF14, FKBP1A, FOXO1, FLG, FLT4, FOSB, GGT1, CBLIF, GLI2, GLS, GMFB, GPC1, GPI, CXCR3, GPR17, FFAR1, GRIA3, HCRTR2, HDAC1, HGF, HHEX,
HLA-B, HLA-C, HMOX2, HNMT, HTR1A, HTR1B, HTR7, IL1R1, IL1RAP, IL5, IL6ST, CXCR2, IL9R, IL15, IL16, ILK, IMPA1, ING1, ITGAL, ITGB1, ITGB2, ITIH4, KCNB1, KDR, KIF5A,
STMN1, LIG3, LIPC, LNPEP, SMAD2, MARK3, MBL2, MCL1, CD46, MEF2A, MAP3K5, MET, MICB, MMP1, CD200, MPZ, ABCC1, MSD, MSI1, MT-CO3, MTHFD1, MT-ND4, MTNR1A, NAP1L1, NCAM1,
NCAM2, NUCLEOLIN, NEFH, NFATC3, NFATC4, GNE, NOTCH4, PNP, NPM1, NTF4, ODC1, OPRL1, OPRM1, OTC, P2RX4, PEBP1, PAK1, REG3A, PCSK1, PDCD1, PDE7A, PGF, SERPINB6, PI4KA, PKM,
SERPINF2, PLK1, FXYD1, PRRX1, PNMT, PON3, POU2F1, PPIA, PPP1CA, PPP1R1A, PPP1R10, PPP2CA, PPP2R2B, PPP3CA, PRKAR1A, MAPK9, PRSS3, MASP1, PSD, PSMB6, PSMB9, PTGER3, PZP, RAB3A, RAB4A,
RAB6A, RAP1A, RFC1, RPL29, RRAS, S100A6, S100A12, CCL4, SDC2, SEL1L, SETMAR, SRSF2, SGCG, ITSN1, ST8SIA1, SIM2, SLC1A3, SLC19A1, SLPI, SMPD1, SPARC, SPAST, SPG7, ST13, STAT1,
SULT2A1, SYN2, TGFBR1, TGM1, THAS, TIA1, TLR5, TNFAIP1, HSP90B2P, TTPA, TXNRD1, TYK2, TYR, TYRO3, TYRP1, UMOD, UNG, USF1, USF2, VAV1, VIP, VWF, WNT1, XBP1P1, YES1,
SLC30A1, CP20, NR4A3, CDR3, USP9X, BRAP, SPARCL1, LGR5, HSD17B6, TNK1, CFLAR, PER3, PER2, ARHGEF7, WASF1, HSPB3, TRPA1, HAP1, SOCS3, SYNGR1, IL33R, ARHGEF2, SLC33A1, NOG, TSPOAP1,
SOCS6, KLF4, AIM2, HOMER1, ATG5, NAPSA, ADAMTS3, GDF15, NPEPPS, VPS26A, CLSTN3, SNPH, SCRN1, NCAPD2, NR1I3, ACOT8, BCL2L11, TOM1, NR1H3, LRPPRC, PDIA6, SORBS3, TRIM13, FLOT1, KCNMB2,
SIRPB1, KLF2, CPQ, RAPGEF3, CTCF, PTGES3, PDE10A, LILRB1, EHMT2, STIP1, ADAMTS13, CHEK2, PADI2, HRH3, PHB2, MGLL, MMRN1, TPX2, SV2C, KIF21B, NMNAT2, ASTN2, MCF2L, SYNE1, PPIL2,
GCA, SH2B1, PTCD1, APPL1, HSPB8, SIT1, PDCD4, PCSK1N, DLL1, FLVCR1, SETD2, TBK1, NCAPH2, PADI1, NRBF2, PLA2G3, IL22, GEMIN4, MBL3P, HEBP1, FOXP3, ASCC1, TMED7, FIS1, PRLH,
CRYL1, ADIPOR1, NRN1, UBR5, ANGPT4, BIN2, PRRX2, LCMT1, TRMO, SIRT6, GDE1, LSR, AHI1, TRPM7, SLC25A38, ADI1, PLXNA3, HHAT, SPHK2, PNPLA2, PDSS2, KIDINS220, ALS2, TRIB3, GRHL3,
NLRC4, IL21, BCAN, NEUROD6, TNMD, MOAP1, AZI2, SIL1, HHIP, PDIA2, CARD14, DHX40, NAA25, TET1, PPP1R2C, LPAL2, GPRASP3, NPL, SNX27, ARHGAP24, CRISPLD2, MINDY4, RHBDD1, PPP1R9B, PTPN5,
UBASH3B, NAV3, CHRFAM7A, MCU, CREB3L1, LMF2, CGB5, FTMT, CGB8, OPN4, FOXQ1, AZIN2, DBA2, GPRASP2, APOA5, TPH2, HSPB6, AHSA2P, CD200R1, SLC32A1, SLC2A14, TTBK2, APCDD1, SGO1, DPPA2,
PTCRA, MLKL, MSRB3, TAB3, IFNL3, RAB7B, TMEM119, TREML1, MOGAT3, TICAM2, AGRN, ARMS2, RTL1, SMIM10L2A, MIRLET7B, MIR125A, MIR144, MIR15B, MIR195, MIR214, MIR219A1, MIR22, MIR98, EIF2AK4, CDNF,
MIR326, MIR339, CISD2, MIR384, MIR451A, MIR193B, LOC643387, SMIM10L2B, CXADRP1, GGTLC5P, GGTLC3, DEFA1B, GGT2P, GGTLC4P, AD10, TMED7-TICAM2, ARMCX5-GPRASP2, LOC102724560, TPTEP2-CSNK1E, CDR1-AS, LRP1-AS, ORI6, H3P17, H3P40, NAT1,
AAVS1, ABL1, ACACA, ACADVL, ASIC2, ACO2, ACVRL1, ADA, ADARB1, ADCY2, PLIN2, ADH6, ADORA1, ADRA2A, TLE5, JAG1, NR0B1, AHR, ALAD, ABCD1, ALDH1A1, ALOX12, ALOX5AP, ALPI, ANG,
ANK3, SLC25A4, AOC2, APOF, AIRE, BIRC3, XIAP, FASLG, AQP9, ARG2, ARRB1, ASAH1, ASIP, ASPA, SERPINC1, ATHS, ATIC, ATP2B4, ALDH7A1, ATP5F1B, ATP5MC1, ATP5MC2, ATP5PF, ATP6V1B2, ATP6V1E1,
ATP5PO, AVPR2, BAK1, BCL6, BCR, BCS1L, BDKRB2, BGN, BID, BLM, BNC1, BMP1, BTK, C1QBP, C4BPA, C5, C9, VPS51, CFAP410, CACNA1C, SLC25A20, CAPG, RUNX1, CCKAR, KRIT1,
CCNC, CD5L, CD19, MS4A1, MS4A3, CD28, CD86, SCARB2, CD63, CD81, CDA, CDC25B, CDC25C, CDH2, CDK9, CDKN2D, CDSN, CEACAM5, CECR, CFL1, CFTR, CHD1, CHGB, CHRM3, CISH,
CLC, CLCN3, CLK2, CLN3, CLN5, CCR6, ABCC2, CNP, CNTFR, CNTN1, COL11A1, SLC31A1, COX6B1, COX15, CPB1, CPN1, CPS1, CPT1A, CRHBP, CSE1L, CSF2RB, CSF3R, CSN2, CSNK1G2, CSNK1G3,
CSNK2A1, VCAN, CSPG4, CTBS, CTNS, CTNND1, CTSK, CTSL, CYLD, CYP2C19, CYP2D7, CYP2J2, CYP11A1, CYP26A1, CYP27A1, DGKQ, DAXX, DBI, DCN, AKR1C2, DEFB4A, DES, CFD, DHFR, DIAPH1,
SEPTIN1, DIO1, DLG1, DNA2, DNASE1, DNTT, DOCK3, DPYSL3, DRD2, DSC1, DSC3, DSG1, DSPP, DVL1, EBM, EEF1A1, EFNA5, EGR2, EIF2S3, EIF4A1, EIF4A2, EIF4EBP1, EIF4G2, EIF5, SERPINB1,
ELAVL4, EMP1, CTTN, SLC29A1, EPHA8, EPOR, NR2F6, ERBB2, ERCC1, ERG, ESRRA, ETFA, EZH2, F2RL2, F3, F9, F13B, FABP6, FABP7, FANCG, FASN, MS4A2, FCGR1A, FCGR2A, FEB1,
FES, FGF9, FGF13, FGFR1, FGFR4, FHL2, FKBP1AP1, FKBP1AP2, FKBP1AP3, FKBP1AP4, FOXM1, FLNB, FMR1, FOLR1, FOLR2, FRK, FSHR, FTH1, NR5A1, GAST, ACKR1, G6PD, GAB1, GABBR1, GAD2,
GALNS, GART, OPN1MW, MSTN, GFER, GFRA1, GFRA3, GHR, GHSR, GLI1, GLI3, GMPR, GNA12, GNAI1, GNB3, GOLGA2, GOLGA4, GPM6A, GPR6, GPR20, GPER1, GPR39, GPX4, GRIA4, GRIK4,
GRM1, GRM3, CXCL2, GSK3A, GSM1, GSTM2, GSTZ1, GTS, GUSB, GYPA, GYPB, GYPC, GYPE, HAGH, HARS1, HAS1, HAS3, HBG2, HCK, HDC, HDLBP, HIP1, HLA-DQA1, HLA-DQB1, HLA-DRA,
HLA-DRB4, HLA-G, HMBS, HMGB2, FOXA1, FOXA2, HNF4A, HNRNPA2B1, HNRNPC, HNRNPK, HOXA@, HPCA, HRC, HSD17B1, HSD17B4, HSPA2, HSP90AB1, DNAJB1, TNC, IARS1, IRF8, IDH1, IDH2, CFI, IFI27,
IFIT3, IFNAR1, IGBP1, IGFBP1, IGFBP5, IGHG3, IL4R, IL7, CXCR1, IL12B, INSRR, IRAK1, IREB2, IRF3, IRF6, IRF7, ITGAV, ITGB3, ITPKB, ITPR2, JAG2, JAK2, JUNB, JUND, KCNC4,
KCNJ13, KCNMA1, KCNQ1, KIR2DL2, KLKB1, KLRC1, KIF11, KRT14, KRT18, LAMC1, LBR, LCAT, LCK, LCT, LDHA, LEPR, LGALS4, LGALS9, LIFR, LIG1, LIMS1, LOXL1, LRPAP1, LTB, LTC4S,
LTF, LYN, M6PR, MARCKS, SMAD1, SMAD7, MAG, MAP1A, MAP1B, MARS1, MAS1, MAT1A, MAT2A, MAZ, MC1R, MCM2, MDH1, MDH2, MDM4, MEF2D, MID1, CXCL9, ATXN3, MAP3K10, KMT2A,
MLLT3, NR3C2, MMP7, MMP8, MMP13, MOG, MOV10, MPG, MPI, MPST, MRC1, MRE11, MSH3, MSR1, MSRA, MT-CYB, NUDT1, MT-ND1, MTNR1B, MTRR, MT-TL1, MUC1, MUC4, MMUT, MUTYH,
MX1, MYH6, MYH9, MYO6, NACA, NDP, NDUFA5, NDUFA6, NDUFA9, NDUFB8, NEDD4, SEPTIN2, NEU1, NFE2L1, NFKB2, NINJ2, NME1, NME2, NQO2, NPHP1, NRCAM, NRDC, NRF1, YBX1, NT5E,
NUP98, OAS3, OAT, OCA2, ODF1, OMP, OPA1, ORM2, OSM, OXA1L, OXT, P2RX1, P2RX3, P2RX5, P2RY4, P2RY6, PAFAH1B2, PAK3, PARN, PAX6, PC, PCP4, CDK18, PCYT1A, PDB1,
PDC, PDE2A, PDGFB, ENPP2, PDYN, PENK, PFDN5, PFKFB3, PGD, PGR, PHB1, SERPINE2, SERPINI1, PIK3C3, PIK3R1, PIK3R2, PIN4, PITX2, PLAG1, PLAT, PLAUR, PLCL1, PLEK, PLP1, PLXNB1,
PML, PMM2, PMP22, POLG, POR, POU3F4, PPIB, PPIC, PPL, PPP1CB, PPP2R1A, PPP2R5E, PPT1, PRB1, PRG2, PRKACA, PRKACB, PRKAR1B, PRKCD, PRKCE, MAP2K3, PROC, PROS2P, WNK3, KLK7,
KLK10, PSMB2, PSMD2, PSMD3, PSMD7, PSMD9, PTCH1, PTGDR, PTGER1, PTGER2, PTN, PTPN11, PTPN13, PURA, RAB27A, RAB27B, RAC2, RAD23B, RAD52, RAF1, RAN, RARRES2, RASA1, RASGRF1, RB1,
RBBP6, RBL2, RBM3, RET, TRIM27, RHD, RHO, RNASE1, BRD2, SNORD15A, ROM1, RORA, RPA1, RPL13, RPL15, RPS3A, RPS6KB2, RPS21, RPS23, RREB1, S100A8, S100A10, SAA2, TSPAN31, SCN1A,
SCP2, CCL1, CCL8, CCL19, CCL20, CCL21, CXCL11, SELE, MAP2K4, SFRP1, SRSF1, SRSF3, SRSF5, SRSF6, TRA2B, SFTPC, SGSH, PMEL, SLC1A1, SLC5A2, SLC6A1, SLC6A12, SLC8A1, SLC8A3, SLC10A2,
SLC11A1, SLC12A3, SLC16A1, SLC18A1, SLC22A2, SLC22A5, SLIT3, SLN, SMPD2, SUMO2, SNRNP70, SNRPG, SOD3, SOS1, SOS2, SOX3, SOX5, SP4, SQLE, SRF, SRM, SSTR2, SSTR3, ST2, ST14,
STAR, STC1, STIM1, STK11, STX1A, STXBP1, SUOX, ABCC8, SURF1, VAMP1, VAMP2, TACR2, MAP3K7, TARBP2, TBX2, ELOC, TCF4, TCN2, TCP1, TRBV20OR9-2, TDO2, TERC, TERF1, TERF2, TFDP1,
TFF3, TGFB3, TGFBI, THBS1, THBS4, THOP1, THRA, TIMP3, TIMP4, TKT, TLE3, TLR3, TSPAN7, TNFAIP6, TNNI3, TNR, TP53BP1, TP53BP2, TPM1, NR2C2, TRAF2, TRH, TRPC1, TSC1, TSG101,
TSHR, TSPY1, TTN, TUBA4A, TWIST1, UBA52, UBC, UBE2A, UBE2D2, UBE2V1, UBE3A, UBP1, UBTF, UCP2, SLC35A2, UGT1A, UQCRC1, UROD, UVRAG, VEGFC, EZR, WARS1, WAS, WEE1, WNT5A,
WNT2B, WT1, XIST, ZIC1, MZF1, RNF112, ZMYM2, ZNF217, ZNF224, ZNF236, MAP3K12, FZD5, SCG2, MANF, SLBP, REEP5, DEK, DDX39B, GHS, FZD3, TFPI2, ARHGEF5, PSCA, BRD3, ADAM12,
FGF23, AD5, PABPN1, SLC7A5, COIL, NRIP1, CHAF1B, DYSF, COLQ, H4C9, BAP1, EOMES, H4C1, H4C4, H4C6, H4C12, H4C11, H4C3, H4C8, H4C2, H4C5, H4C13, H4C14, GNPAT, CUL4A,
SORBS2, IRS4, PPFIA1, PKP4, PIK3R3, GAS7, DGKZ, DDO, CST7, LMO4, MAPKAPK5, BHLHE40, DEGS1, KMO, PRKRA, STK16, TNFSF11, USO1, PDE8B, AOC3, NUMB, SOCS1, B3GALT4, TRADD, SNX3,
URI1, ADAM19, GBF1, RNMT, GPAA1, RAB11A, TNFRSF6B, CES2, TMEM11, SOCS2, PROM1, NAE1, TAX1BP1, EIF2S2, ENDOU, MBD2, RAB29, CDK5R2, USP13, SELENBP1, ATP6V0E1, NOL3, BRSK2, NAT8, SEMA5A,
SPAG9, ARTN, CLDN8, CLDN1, DNAJA3, USP14, USP2, USP10, RGN, ATP6V0D1, SLC16A4, SLC16A3, P2RX6, CCNE2, RABEP1, CBFA2T2, ATG12, SYNGR3, HGS, ZMYM3, MYO18A, NOLC1, RAB11B, GPR50, AIMP1,
PDLIM7, MAPKAPK2, PIWIL1, GPR37L1, CD163, TAOK2, SLIT2, LHX2, ITGBL1, SLC22A8, NRXN1, CYP7B1, HOMER2, PICK1, IL27RA, PCYT1B, STX8, AKAP5, GAL3ST1, TBPL1, TMEM59, BAG5, BAG2, CCL4L2, BCAR1,
TCL1B, SNCAIP, RGS6, SH3PXD2A, SDC3, KDM4A, SART3, ACAP1, PCLAF, PIEZO1, BMS1, PTDSS1, TOMM20, KIAA0319, TOMM70, TECPR2, SV2B, RBM8A, HS3ST1, MED12, NUP153, CCS, HNRNPDL, KCNE3, TANK,
SRA1, SH2B3, SH2D3C, IL18BP, PQBP1, CERT1, ACTR2, TSPAN3, CTDSP2, BCAP31, NAMPT, WASF2, MPHOSPH6, EIF1, TOPORS, DDX39A, OLIG2, CALCOCO2, RABEPK, GLYAT, STAM2, ABCC4, RAMP2, APC2, APBB3,
TCIRG1, LANCL1, LAMC3, TLR6, CCL26, WARS2, NPM3, SEMA3A, TUBB4B, SYCP2, RACK1, PEMT, SPAG11B, IFITM3, YAP1, PRMT5, CFDP1, FAM3C, GPNMB, COG5, ATP5PD, NXF1, SEMA4D, HYOU1, ZNRD2,
PRDX4, SLC35A1, CCT2, NPC2, TXNRD2, CAMKK2, CD226, DCTN6, USP39, NRG3, CHL1, DHS, ARPP19, GJB6, HSPH1, WASF3, ALDH1L1, CCL27, C1QL1, PRDX3, PRSS21, EBNA1BP2, COPS5, IL24, RAB31,
ADRM1, RAPGEF4, STMN2, RER1, FAF1, SLC7A9, TBC1D8, CORO1A, WDR45, WDHD1, WIF1, TREX1, KLF8, PARK7, ECD, SYNPO, AAK1, ARHGEF15, CARD8, MSRB2, ATF6, RAB3GAP1, SNW1, P2RX2, RAB21,
KDM1A, SAMD4A, PDZD2, SETX, ZNF423, KIF1B, NFASC, GRAMD4, MAPK8IP3, STAB1, SEPTIN8, RCOR1, UBXN4, ATG4B, PLEKHM2, NBEAL2, SCFD1, CLUH, NUP160, WASHC4, UBR4, ZNF629, COTL1, SIRT5, KCNH4,
GRIP1, ANGPTL2, CBX5, TRAM1, BRD4, HEY2, MACF1, KCTD2, CLCF1, SEC14L2, TSPAN15, PADI4, DDAH1, NTSR2, SNHG1, SLC7A11, PLA2G15, TMEFF2, RAB38, EID1, MAFF, MTCH2, TFIP11, PRPF6, SLC24A2,
FBXO7, BRI3, NOCT, FBXL2, TXN2, POU2F3, LRP10, ATRNL1, EPC2, NOC2L, FBXO2, CLDN17, FGF21, SEZ6L2, AGO1, GREM1, VCX, TPK1, NPTN, SND1, B3GAT1, CACYBP, SDCBP2, BBC3, DKK3,
DKK2, CYTH4, NAAA, GLS2, IL37, VPS4A, HCAR1, COQ2, TNFRSF21, KLHL20, RND1, PDLIM3, PRPF19, RABGEF1, IGHV1-68, TMEM176B, SPCS1, RGCC, TMEM230, DROSHA, SCG3, MYLIP, BLNK, NPC1L1, SNX8,
HOOK2, SNX12, PSAT1, A1CF, UBQLN2, SLC2A8, NOP53, TBX21, CD209, SOCS7, NOX4, DELEC1, PCA3, HP1BP3, F11R, TRAT1, SHANK1, SIDT2, SH3GLB1, UTP11, SAR1B, IRAK4, VRK3, MZB1, NT5C3A,
CLEC1B, DNAJC27, CD320, ECSIT, SLC22A17, TLR8, SLC25A37, HOOK1, PPME1, GULP1, NAT8B, DCDC2, DTL, GSKIP, ZCCHC17, CINP, TDP2, ATP6V1H, PPIL1, GPRC5B, MSRB1, ARID4B, INPP5K, LRP1B, FXYD6,
POLE3, H2BC12L, NANS, SNTG1, TERF2IP, TOLLIP, SMOX, CPVL, CCHCR1, UGT1A1, PDP1, TET2, TRIT1, DYM, NDE1, PGPEP1, QRICH1, CASZ1, FOCAD, TESC, TAPBPL, SLC6A15, MSTO1, NUDT11, NAT10,
SLC47A1, FBXW7, MEG3, SMPD3, SLC30A10, SOX6, OTUB1, PPP4R3A, VAC14, IPO9, ATF7IP, OGDHL, CDK5RAP2, INAVA, TDP1, ZNF415, ADCY10, SELENOS, USE1, ACSS2, MYO5C, APOM, CFC1, ZNF253, KIAA1217,
BTNL2, GKN1, PARD3, BARHL1, DPYSL5, ANKS1B, MCCC1, SPPL2B, BMAL2, DUSP22, MFF, XAB2, TWSG1, TIGAR, PLAAT1, CAMK1D, CD177, APMAP, RTN4, LDAF1, PELI1, TTC7A, SPC25, SLC24A3, PLEKHG5,
AMIGO1, NLN, ZNF608, MTUS1, XPO5, HECW2, NUFIP2, SORCS2, KIF17, WDR48, HCN3, ZBTB4, RNF213, MAGEE1, PRX, EPG5, SUGP1, LSM2, ZNF410, PTBP2, JAM2, PRM3, NTN4, TRPV4, HPSE2,
PROK2, NECAB3, FKBPL, NEUROG2, ERVK-6, GOLPH3, GFRA4, CENPK, PDF, DPEP2, NOC3L, GREM2, ARAP3, CLEC7A, NUCKS1, TNS3, DEPTOR, NMNAT1, P2RY12, AD6, NBEAL1, UBE2Z, LYNX1, PDCL3, MAPKAP1,
PAGR1, MUL1, TIPE2, QTMAN, NARS2, PTCD2, SLTM, CAMKMT, ZC3H14, SCD5, PANK2, PTGES2, ASRGL1, TM2D3, NUBPL, WDR26, SPHKAP, DNAJC5, SLC19A3, SLC44A4, NDFIP1, ZNF436, LBH, TMEM163, DOCK8,
ADAMTS10, NETO1, RNF146, L3MBTL2, ROPN1L, NCALD, MAGT1, QRFPR, EVA1A, ASCC2, ANTXR1, SLA2, MAF1, TMEM175, PHF6, HOOK3, BRSK1, ABLIM2, SNORD35B, MAP1LC3A, HYCC1, ACCS, MFSD2A, LINGO1, RNFT2,
ATG4C, H2BC12, SNORD14B, SNORD14C, SNORD14D, SNORD14E, RPPH1, NAV2, ZNF628, GADD45GIP1, SHF, LRSAM1, NLRP12, ZNF804A, EXOC3L4, CHRDL1, SPECC1, DNER, PRDM6, MYOCD, TP53INP1, IFT43, STX1B, NACC1, TMEM54,
UCN3, SLC26A7, OMA1, GRIN3A, GRIN3B, AGAP2, EXOSC6, LRIG3, H4C16, TDRD9, PLD4, FRMD6, SOCS4, MSI2, SLC38A10, SEZ6, SPNS2, OSCAR, BHLHE23, ACMSD, CPO, MTERF4, KCNH8, LYZL4, LRRC15,
OCIAD2, GNPDA2, IL31RA, PPARGC1B, MAGEC3, DEFB104A, SELENOM, CBLN4, CTCFL, SREK1, HECTD2, CACUL1, SESN3, PIWIL4, LAYN, OR2AG1, PRIMA1, ZNF569, PHF13, PM20D1, GLIS1, IL23R, PROM2, GPBAR1, GDF7,
SLC2A12, AMOTL1, PRUNE2, CBLL2, ZDHHC15, RHBDL3, TMPRSS6, SGMS2, UBR1, NSMCE1, TMEM201, PIKFYVE, KLHDC8B, CENPV, GAPT, KHDRBS2, TRIML2, OR8J1, FOLH1B, STOX1, HYLS1, KIF6, SLC29A4, EBF3, PHYHD1,
ANKK1, PTF1A, SGMS1, ASPM, BRD3OS, HCA1, DAOA-AS1, LINC00639, UBE2L1, GOLGA6L2, PGP, MILR1, PTGR3, ZSCAN1, ZNF763, SYPL2, C20orf203, MIF-AS1, SREK1IP1, HCAR2, ARMH1, GADL1, STING1, NANOS3, BARHL2,
OSTN, QRFP, AMIGO2, HCN1, NHLRC2, ATP9B, SBSN, IL31, PEDS1, PEDS1-UBE2V1, SERPINA13P, CCL4L1, SMIM20, LIN28B, MIRLET7D, MIR10A, MIR122, MIR127, MIR134, MIR139, MIR140, MIR15A, MIR18A, MIR181A2, MIR186,
MIR191, MIR192, MIR196A1, MIR19B1, MIR20A, MIR210, MIR221, MIR223, MIR224, MIR23A, MIR23B, MIR25, MIR27A, MIR28, MIR299, MIR30B, MIR30E, MIR31, MIR34C, MIR9-1, MIR93, ASS1P1, MIR133B, MIR151A, MIR330,
MIR335, MIR338, MIR346, MIR369, KPRP, MIR361, MIR377, MIR425, BDNF-AS, DEFB104B, DNM1P33, MIR429, H4C15, MIR431, HNP1, MIR409, MIR485, MIR497, MIR501, MBOAT4, MIR484, ECSCR, LOC646506, GMNC, SCFV,
NCF1, SPAG11A, SFTPA1, GSTT2B, RUMY2, IQCJ, MIR545, MIR590, MIR592, MIR598, MIR603, MIR613, MIR616, MIR626, MIR632, MIR650, MIR660, SNORD118, TSPY3, OPN1MW2, RUMY1, CDKN2B-AS1, MIR873, MIR301B, MIR937,
ACE3P, SOD2-OT1, AD14, MFT2, TSPY10, DEFB4B, MIR1246, MIR1229, MIR1306, MIR664A, MIR1908, FAS-AS1, PARK16, MIR320E, MTRNR2L12, LASP1NB, OCLN, SNHG19, MICA, SOX21-AS1, TMX2-CTNND1, FXYD6-FXYD2, P2RX5-TAX1BP3, MIR4668, MIR4487,
GDNF-AS1, LINC-ROR, NOTCH2NLC, OPN1MW3, LINC01080, MIR6840, MIR6845, LOC102723407, LOC102724334, SKAP1-AS2, CST12P, SIRT1-AS, ERVK-32, LOC110366354, MNS16A, STIN2-VNTR, LNCRNA-ATB, H3P7, H3P13, H3P23, H3P28, H3P11

Disease: Alzheimer's Disease
UMLS: C0002395
